# positive regulation of dendrite morphogenesis

Organism: Homo sapiens
Source: Harmonizome dataset GO Biological Process Annotations 2025
Set type: biological process
Association: gene-biological process associations from curated gene annotations
Measurement: association by literature curation

Any process that activates or increases the frequency, rate or extent of dendrite morphogenesis. (Gene Ontology, GO_0050775)

Genes (18):
- RELN (reelin)
- DHX36 (DEAH-box helicase 36)
- SS18L1 (SS18L1 subunit of BAF chromatin remodeling complex)
- PTPRD (protein tyrosine phosphatase receptor type D)
- IL1RAPL1 (interleukin 1 receptor accessory protein like 1)
- ARMCX5-GPRASP2 (ARMCX5-GPRASP2 readthrough)
- DBN1 (drebrin 1)
- CUX1 (cut like homeobox 1)
- CDKL5 (cyclin dependent kinase like 5)
- CDKL3 (cyclin dependent kinase like 3)
- CAPRIN1 (cell cycle associated protein 1)
- CUL7 (cullin 7)
- CAPRIN2 (caprin family member 2)
- LRP8 (LDL receptor related protein 8)
- CUX2 (cut like homeobox 2)
- OBSL1 (obscurin like cytoskeletal adaptor 1)
- FBXW8 (F-box and WD repeat domain containing 8)
- CAMK2B (calcium/calmodulin dependent protein kinase II beta)

Link: http://amigo.geneontology.org/amigo/term/GO:0050775
